GO term: filopodium assembly
Species: Caenorhabditis elegans
Database: Gene Ontology annotations
Description: The assembly of a filopodium, a thin, stiff protrusion extended by the leading edge of a motile cell such as a crawling fibroblast or amoeba, or an axonal growth cone.
Identifier: GO:0046847
Parent terms: is a plasma membrane bounded cell projection assembly
Aspect: biological process
Evidence codes: IBA biological aspect of ancestor

Genes annotated directly (2):
- exc-5 (DH domain-containing protein): involved in, IBA
- tag-77 (FYVE, RhoGEF and PH domain-containing protein tag-77): involved in, IBA
